Signature: StemCell_Murat08_38genes
Species: Homo sapiens
Database: GeneSigDB
Description: Table A6. Cluster G13 Seven gene clusters were most influential for explaining survival in patients assigned to TMZ/RT->TMZ [Two gene clusters representing amplification-mediated overexpression of proto-oncogenes were associated with tumor resistance: G13 (P=.02; HR=1.1; 95% CI  1.0 to 1.2) characterized by coordinated upregulation of contiguous genes on chromosome 12q13-15  comprising the proto-oncogenes CDK4 and MDM2  and G25  dominated by EGFR probe sets (P=.002; HR=2.8; 95% CI  1.4 to 5.4; Table 1; Fig 6).]
Tissue: Stem Cell
Study organism: Human
Platform: affy_U133Plus2
Source paper: PMID 18565887, TableA61

Genes (22):
B4GALNT1 CYP27B1 TSFM CDK4 RGS8 CDH1 MARCHF9 ATP23 SLC26A10P DTX3 RP11-620J15.3 TSPAN31 AGAP2 KANSL1 EEF1AKMT3 METTL1 CTDSP2 NUP107 AVIL MDM2 OS9 CPM
